# regulation of dauer larval development (GO:0061065)

Organism: Caenorhabditis elegans
Source: WormEnrichr library GO Biological Process AutoRIF
Set type: genes linked to the term through PubMed papers that mention both

Genes (77):
unc-3, akt-1, wts-1, daf-5, dbl-1, cut-3, F46C5.9, C56E6.2, ins-17, daf-18, daf-7, ist-1, hsp-90, tax-4, che-3, cki-2, daf-14, sma-6, srbc-64, ocr-2, age-1, daf-16, daf-28, cut-5, sepa-1,
daf-8, lgg-1, daf-2, unc-31, myo-2, scd-1, lea-1, daf-1, elt-1, lin-14, lin-12, daf-3, nhl-2, lin-42, daf-36, ncr-1, dpy-21, clec-60, ins-18, srbc-66, lro-1, ins-4, che-2, egl-30, daf-4,
nhr-1, cut-1, rop-1, mlt-10, scd-2, pek-1, ins-35, lgg-2, ins-6, daf-11, lin-28, sbt-1, pdfr-1, daf-9, hsd-1, ins-7, hsf-1, hbl-1, lin-46, cki-1, mrpl-36, nhr-2, ain-1, daf-12, ins-1,
goa-1, dod-24
